Set: GOBP_RIBOSOMAL_SMALL_SUBUNIT_ASSEMBLY
Species: Mus musculus
Database: MSigDB 2026.2.Mm, GO biological process
Description: ribosomal small subunit assembly
Exact source: GO:0000028

Members (24):
- Abt1 (activator of basal transcription 1)
- Eral1 (Era like 12S mitochondrial rRNA chaperone 1)
- Fau (FAU ubiquitin like and ribosomal protein S30 fusion)
- Mcat (malonyl CoA:ACP acyltransferase (mitochondrial))
- Mettl15 (methyltransferase like 15)
- Mettl17 (methyltransferase like 17)
- mt-Rnr1 (12S rRNA, mitochondrial)
- Noa1 (nitric oxide associated 1)
- Nsun4 (NOL1/NOP2/Sun domain family, member 4)
- Prkdc (protein kinase, DNA activated, catalytic polypeptide)
- Pwp2 (PWP2 periodic tryptophan protein homolog (yeast))
- Rbfa (ribosome binding factor A)
- Rcc1l (reculator of chromosome condensation 1 like)
- Rps10 (ribosomal protein S10)
- Rps14 (ribosomal protein S14)
- Rps15 (ribosomal protein S15)
- Rps19 (ribosomal protein S19)
- Rps25 (ribosomal protein S25)
- Rps28 (ribosomal protein S28)
- Rps6 (ribosomal protein S6)
- Rpsa (ribosomal protein SA)
- Rrp7a (ribosomal RNA processing 7 homolog A)
- Tfb1m (transcription factor B1, mitochondrial)
- Xrcc5 (X-ray repair complementing 5)
